Gene list: Cd14 Monocyte (id:86)
Species: Homo sapiens
Database: Enrichr library HuBMAP ASCT plus B augmented w RNAseq Coexpression
Set type: marker genes of a cell type
Resource: https://hubmapconsortium.github.io/ccf-asct-reporter/

Genes (100):
P2RY13, TREML1, PTAFR, LRRC25, SIGLEC7, MCEMP1, CLEC5A, APOBEC3A, LILRB2, LIPN, FCGR1CP, S100A8, MS4A14, HCAR3, CST3, S100A9, IGSF6, AQP9, NCF1C, OSCAR, CD300E, FCER1A, NFAM1, CXCR1, SIRPB2,
CD300LF, CYBB, CSF3R, LILRA6, FPR2, TYMP, HK3, FCER1G, FCGR3A, CEACAM4, SLC46A2, S100A12, ITGAM, SIGLEC9, LILRB3, CD163, TLR2, LILRA1, CTSS, CLEC10A, CD93, SIGLEC5, CCR1, RNASE2, C1QA,
SIGLEC1, SPI1, PILRA, PPBP, LYZ, VSIG4, MS4A4A, CD14, NCF2, OR52K3P, CLEC4E, CLEC7A, FCGR1A, LILRA5, TLR8, CD300C, FGL2, MNDA, F13A1, RGS18, SLC11A1, FCGR2C, SERPINA1, ITGAX, FGR,
RNASE6, FCN1, ADGRE3, MS4A6A, CXCR2P1, RPL7AP64, MS4A7, CEACAM3, MPEG1, C5AR1, LILRA3, MARCO, CD300LB, CLEC12A, FCGR2A, TYROBP, CSF1R, FCGR3B, CLEC4D, VCAN, TREM1, HCK, FPR1, CLEC4A, FCGR1BP
